# cellular response to mercury ion

Organism: Escherichia coli K-12
Source: Gene Ontology annotations
Aspect: biological process
Evidence codes: IDA direct assay; IMP mutant phenotype

Any process that results in a change in state or activity of a cell (in terms of movement, secretion, enzyme production, gene expression, etc.) as a result of a mercury ion stimulus.

Genes annotated directly (2):
- glpF (glycerol facilitator): involved in, IDA PMID:8584435
- gshA (glutamate--cysteine ligase): acts upstream of or within, IMP PMID:9439611

Identifier: GO:0071288
Synonyms: cellular response to mercuric ion; cellular response to mercury
Parent terms: is a response to mercury ion; is a cellular response to metal ion
